# cofactor catabolic process

Organism: Homo sapiens
Source: Harmonizome dataset GO Biological Process Annotations 2015
Set type: biological process

The chemical reactions and pathways resulting in the breakdown of a cofactor, a substance that is required for the activity of an enzyme or other protein. (Gene Ontology, GO_0051187)

Genes (18):
PDXP CYP4F2 HMOX2 ALDH1L1 ALDH1L2 BLVRA AMBP ACOT7 CYP4F11 MLYCD NUDT7 BLVRB UGT1A4 ASPDH UGT1A1 CBR3 NUDT12 HMOX1

Link: http://amigo.geneontology.org/amigo/term/GO:0051187
